Compound: MERIOLIN 4
Species: Homo sapiens
Database: DSigDB
Evidence: Therapeutic Target Database

Inhibitor (4):
- PCNA (proliferating cell nuclear antigen)
- CDK2 (cyclin dependent kinase 2)
- CCNA2 (cyclin A2)
- CDK9 (cyclin dependent kinase 9)
